# 17711579-Table2b

Organism: Homo sapiens
Source: Harmonizome dataset GeneSigDB Published Gene Signatures
Set type: PubMedID
Association: gene-PubMedID associations by PubMedID of publication reporting gene signature
Measurement: association by data aggregation

Genes (16):
CLIP4, DPYSL5, PBX3, FAM117A, GABPB2, NEO1, IRF2, IQSEC2, RAB22A, TLE4, BCL2L11, CC2D1A, DNAJC27, LATS2, AGFG2, ZNF436

Study: PMID:17711579
Link: http://genesigdb.org/genesigdb/signaturedetail.jsp?signatureId=17711579-Table2b
